negative regulation of cell adhesion
Homo sapiens, Harmonizome dataset GO Biological Process Annotations 2023

Any process that stops, prevents, or reduces the frequency, rate or extent of cell adhesion. (Gene Ontology, GO_0007162)

Link: http://amigo.geneontology.org/amigo/term/GO_0007162
Set type: biological process
Association: gene-biological process associations from curated gene annotations
Measurement: association by literature curation

Genes (73):
NF2 FBLN1 TGFBI MIA3 CDH13 ADAMDEC1 NOTCH1 GCNT2 DACT2 GTPBP4 JAM3 DEFB118 KNG1 WNT1 DSCAM NEXMIF PLXNB1 PTPRO CD164 ARHGDIG PLXNA3 SERPINE1 SEMA6A NRG1 RND1
PLXNC1 LPXN SPN SEMA5A ACVRL1 EPHA4 PLXNB2 CX3CL1 MDK MUC21 JAG1 MUC1 PLXNA4 PLXNA1 PLXNB3 PTPRC PLXNA2 PODXL SEMA4D EPHB2 CYP1B1 PTK2 PLG ADAM22 FZD4
PDE3B ANGPT1 DUSP1 TBCD SPOCK1 CDH1 B4GALNT2 TGFB1 SNAI2 RASA1 ADAM10 ACER2 ITGB1BP1 RIPOR2 SIPA1 DMTN PLXND1 SPINT2 ERBB3 CORO2B CBLL1 RHOA FZD7
